Organism: Escherichia coli K-12
Source: Gene Ontology annotations
Aspect: molecular function
Evidence codes: IBA biological aspect of ancestor; IDA direct assay; IEA electronic annotation

Genes annotated directly (1):
- prmA (ribosomal protein L11 methyltransferase): enables, IDA PMID:241395; IBA; IEA

GO term: protein-lysine N-methyltransferase activity
Catalysis of the transfer of a methyl group from S-adenosyl-L-methionine to the epsilon-amino group of a lysine residue in a protein substrate.
Identifier: GO:0016279
Synonyms: protein (lysine) methyltransferase activity; protein lysine methylase activity
Parent terms: is a protein methyltransferase activity; is a lysine N-methyltransferase activity
